histone H3K4 methyltransferase activity (GO:0042800)
Mus musculus, miEAA, GO Annotations indirect mature

microRNAs (51):
- mmu-miR-1187
- mmu-miR-1195
- mmu-miR-1198-5p
- mmu-miR-1264-3p
- mmu-miR-136-5p
- mmu-miR-15a-5p
- mmu-miR-17-5p
- mmu-miR-181a-5p
- mmu-miR-19b-3p
- mmu-miR-201-5p
- mmu-miR-204-5p
- mmu-miR-211-5p
- mmu-miR-223-3p
- mmu-miR-297a-5p
- mmu-miR-297b-5p
- mmu-miR-297c-5p
- mmu-miR-298-5p
- mmu-miR-301b-3p
- mmu-miR-3062-5p
- mmu-miR-3065-5p
- mmu-miR-3087-3p
- mmu-miR-3098-5p
- mmu-miR-30e-5p
- mmu-miR-324-3p
- mmu-miR-329-3p
- mmu-miR-340-5p
- mmu-miR-344d-3p
- mmu-miR-344e-3p
- mmu-miR-362-3p
- mmu-miR-410-3p
- mmu-miR-466a-5p
- mmu-miR-466b-3p
- mmu-miR-466c-3p
- mmu-miR-466e-5p
- mmu-miR-466f-3p
- mmu-miR-466i-3p
- mmu-miR-466p-3p
- mmu-miR-466p-5p
- mmu-miR-5098
- mmu-miR-5099
- mmu-miR-5101
- mmu-miR-511-3p
- mmu-miR-5135
- mmu-miR-541-5p
- mmu-miR-669m-3p
- mmu-miR-692
- mmu-miR-709
- mmu-miR-759
- mmu-miR-7b-5p
- mmu-miR-9-5p
- mmu-miR-96-5p
